calcium ion transmembrane transporter activity
Dictyostelium discoideum, Gene Ontology annotations

Enables the transfer of calcium (Ca) ions from one side of a membrane to the other.

Identifier: GO:0015085
Parent terms: is a metal ion transmembrane transporter activity
Child terms with annotated genes: calcium channel activity (15); P-type calcium transporter activity (3); calcium:monoatomic cation antiporter activity (3)
Aspect: molecular function
Evidence codes: IDA direct assay; ISS sequence or structural similarity

Genes annotated directly (5):
- CAX1 (DUF307 family protein): enables, ISS PMID:17086450
- DDB_G0289473 (P-type ATPase): enables, ISS
- iplA (Ca2+ channel): enables, ISS PMID:10970875
- DDB_G0284605 (P-type ATPase): enables, ISS
- patA (P-type ATPase): enables, IDA PMID:7499325

Further genes annotated to more specific terms (16):
DDB_G0275951 p2xC p2xD DDB_G0272999 DDB_G0287617 DDB_G0281489 DDB_G0289105 DDB_G0285587 DDB_G0291275 DDB_G0278609 DDB_G0286639 p2xA DDB_G0270160 p2xE p2xB DDB_G0286429
